Stage, Neuroblastoma
Homo sapiens, Harmonizome dataset DisGeNET Gene-Disease Associations

Link: https://www.disgenet.org/browser/0/1/0/C0280216
Set type: disease
Association: gene-disease associations curated from genetic association studies
Measurement: genetic association by data aggregation from genome-wide association and other genetic association studies

Genes (26):
ATM, ATRX, BARD1, CASP8, CD81, CDKN2D, DFFA, EMD, FOXO3, FYN, IFNG, ITGA6, MYCN, N4BP1, NCAM1, NME1, PTPRC, SDCBP, SDHD, SESN3, SMARCD3, STAT1, TERT, TH, TNIP1,
TP53
